Organism: Homo sapiens
Source: miEAA, miRWalk GO mature

microRNAs (44):
hsa-miR-320a-3p, hsa-miR-196a-5p, hsa-let-7b-5p, hsa-miR-93-3p, hsa-miR-34a-5p, hsa-let-7a-5p, hsa-miR-127-3p, hsa-miR-455-3p, hsa-miR-16-5p, hsa-miR-375-3p, hsa-miR-192-5p, hsa-miR-9-5p, hsa-miR-877-5p, hsa-miR-335-5p, hsa-miR-92a-3p, hsa-miR-18a-5p, hsa-miR-128-3p, hsa-miR-26b-5p, hsa-miR-24-3p, hsa-miR-221-3p, hsa-miR-296-3p, hsa-miR-155-5p, hsa-miR-423-5p, hsa-miR-124-3p, hsa-miR-138-5p,
hsa-miR-215-5p, hsa-miR-100-5p, hsa-miR-3144-3p, hsa-miR-19b-3p, hsa-let-7f-5p, hsa-miR-877-3p, hsa-miR-181a-5p, hsa-miR-10b-5p, hsa-miR-421, hsa-miR-106a-5p, hsa-miR-101-5p, hsa-miR-374a-5p, hsa-miR-125b-5p, hsa-miR-30a-5p, hsa-miR-222-3p, hsa-miR-101-3p, hsa-miR-30d-5p, hsa-let-7g-5p, hsa-miR-615-3p

microRNA set: GO0030889 negative regulation of b cell proliferation
